response to type II interferon
Rattus norvegicus, Gene Ontology annotations

Any process that results in a change in state or activity of a cell or an organism (in terms of movement, secretion, enzyme production, gene expression, etc.) as a result of an interferon-gamma stimulus. Interferon-gamma is also known as type II interferon.

Identifier: GO:0034341
Synonyms: response to immune interferon
Parent terms: is a response to cytokine; part of innate immune response
Child terms with annotated genes: cellular response to type II interferon (116)
Aspect: biological process
Evidence codes: IBA biological aspect of ancestor; IDA direct assay; IEA electronic annotation; IEP expression pattern; IMP mutant phenotype; ISO sequence orthology; ISS sequence or structural similarity

Genes annotated directly (15):
- Cd86 (CD86 molecule): involved in, IEP PMID:16839612
- Adamts13 (ADAM metallopeptidase with thrombospondin type 1 motif, 13): involved in, IEP PMID:18433458
- Ifitm3 (interferon induced transmembrane protein 3): involved in, IBA; ISO
- Snca (synuclein alpha): involved in, IEA; ISO
- Slc30a8 (solute carrier family 30 member 8): involved in, IEP PMID:19243577
- Ciita (class II, major histocompatibility complex, transactivator): acts upstream of or within, ISO | involved in, IEA; ISO
- Sec61a1 (SEC61 translocon subunit alpha 1): involved in, IEP PMID:16604358
- Ubd (ubiquitin like modifier D): involved in, IBA; ISO
- Trim21 (tripartite motif-containing 21): involved in, IEA; ISO
- Cd40 (CD40 molecule): involved in, IEP PMID:10403401
- Cxcl16 (C-X-C motif chemokine ligand 16): involved in, IEA; ISO
- Slc22a5 (solute carrier family 22 member 5): involved in, ISS; IEA; ISO
- Ccl5 (C-C motif chemokine ligand 5): involved in, IDA PMID:10477596
- Ifitm1 (interferon induced transmembrane protein 1): involved in, IBA; ISO
- Hmgb1 (high mobility group box 1): involved in, IMP PMID:18004227

Genes annotated directly: acts upstream of or within, ISO (6):
- Abcc1 (ATP binding cassette subfamily C member 1)
- Atf3 (activating transcription factor 3)
- Gimap6 (GTPase, IMAP family member 6)
- Gpr146 (G protein-coupled receptor 146)
- Lcn10 (lipocalin 10)
- Slc11a1 (solute carrier family 11 member 1)

Genes annotated directly: involved in, ISO (13):
Il23r, Ifitm2, Cyp27b1, Kynu, Zfp697, Cd74, Gch1, Stat1, Sp100, Calcoco2, Stat4, Nub1, Dnaja3

Genes annotated directly: involved in, ISS; ISO (4):
Bst2, Cited1, Mefv, Shfl

Further genes annotated to more specific terms (110):
Acod1, Actg1, Actg1l1, Actr2, Actr3, Aif1, Aqp4, Arg2, Asl, Ass1, Calm1, Calm2, Calm3, Camk2a, Capg, Casp1, Ccl2, Ccl3, Cd200, Cd47, Cdc42, Cdc42ep2, Cdc42ep4, Cfh, Cldn1,
Cripto, Cyp11b1, Dapk1, Dapk3, Daxx, Edn1, Eprs1, Epsti1, Evl, Fas, Faslg, Fcar, Flnb, Gapdh, Gbp1, Gbp2, Gbp3, Gbp4, Gbp5, Gbp6, Gbp6-ps3, Gbp7, Gsn, Icam1, Ifng,
Ifngr1, Ifngr2, Il12b, Il12rb1, Il18, Irf1, Irf8, Irgm, Jak1, Jak2, Kif16b, Kif5b, Lgals5, Mrc1, Mst1, Myc, Myo18a, Myo1c, Nos2, Pde12, Pecam1, Pim1, Rab11fip5, Rab12, Rab20,
Rab43, Rab7b, Rpl13a, Rps6kb1, RT1-CE16, RT1-Ha, Serpina3n, Sirpa, Slc26a6, Slk, Socs1, Socs3, Star, Stx11, Stx4, Stx8, Stxbp1, Stxbp2, Stxbp3, Stxbp4, Syncrip, Tlr2, Tlr3, Tlr4, Tnf,
Tp53, Tyk2, Vamp3, Vamp4, Vamp8, Vim, Vps26b, Was, Wnt5a, Zyx
